# endoplasmic reticulum calcium ion homeostasis

Organism: Aspergillus nidulans FGSC A4
Source: Gene Ontology annotations
Aspect: biological process
Evidence codes: IEA electronic annotation

Any process involved in the maintenance of an internal steady state of calcium ions within the endoplasmic reticulum of a cell or between the endoplasmic reticulum and its surroundings.

Genes annotated directly (1):
- ANIA_02056 (CCDC47 family protein): involved in, IEA

Identifier: GO:0032469
Synonyms: calcium ion homeostasis in endoplasmic reticulum; calcium ion homeostasis in ER; endoplasmic reticulum calcium ion concentration regulation; ER calcium ion concentration regulation; ER calcium ion homeostasis; regulation of calcium ion concentration in endoplasmic reticulum
Parent terms: is a intracellular calcium ion homeostasis
